Weibel-Palade body
Rattus norvegicus, Gene Ontology annotations

A large, elongated, rod-shaped secretory granule characteristic of vascular endothelial cells that contain a number of structurally and functionally distinct proteins, of which the best characterized are von Willebrand factor (VWF) and P-selectin. Weibel-Palade bodies are formed from the trans-Golgi network in a process that depends on VWF, which is densely packed in a highly organized manner, and on coat proteins that remain associated with the granules. Upon cell stimulation, regulated exocytosis releases the contained proteins to the cell surface, where they act in the recruitment of platelets and leukocytes and in inflammatory and vasoactive responses.

Identifier: GO:0033093
Parent terms: is a clathrin-coated vesicle; is a secretory granule
Aspect: cellular component
Evidence codes: IDA direct assay; ISO sequence orthology; ISS sequence or structural similarity

Genes annotated directly (7):
- Ece1 (endothelin converting enzyme 1): located in, ISO
- Edn1 (endothelin 1): located in, IDA PMID:10903535
- Vwf (von Willebrand factor): located in, IDA PMID:1363524; ISO
- Apold1 (apolipoprotein L domain containing 1): located in, ISS; ISO
- Unc13d (unc-13 homolog D): located in, ISO
- Cracr2a (calcium release activated channel regulator 2A): located in, ISO
- Rab27a (RAB27A, member RAS oncogene family): located in, IDA PMID:22899725
